core promoter sequence-specific DNA binding
Escherichia coli K-12, Gene Ontology annotations

Binding to a sequence of DNA that is part of a core promoter region. The core promoter is composed of the transcription start site and binding sites for the RNA polymerase and the basal transcription machinery. The transcribed region might be described as a gene, cistron, or operon.

Identifier: GO:0001046
Parent terms: is a transcription cis-regulatory region binding
Aspect: molecular function
Evidence codes: IBA biological aspect of ancestor; IDA direct assay; IMP mutant phenotype

Genes annotated directly (9):
- nanR (DNA-binding transcriptional dual regulator NanR): enables, IDA PMID:12897000
- hipB (antitoxin/DNA-binding transcriptional repressor HipB): enables, IDA PMID:8021189
- chbR (DNA binding transcriptional dual regulator ChbR): enables, IDA PMID:15066032
- fecI (RNA polymerase sigma factor FecI): enables, IDA PMID:8596456
- rpoH (RNA polymerase sigma factor RpoH): enables, IDA PMID:9362499
- higA (antitoxin/DNA-binding transcriptional repressor HigA): enables, IDA PMID:27601326; IMP PMID:31014676; IBA
- fis (DNA-binding transcriptional dual regulator Fis): enables, IMP PMID:9362499
- fliZ (DNA-binding transcriptional regulator FliZ): enables, IDA PMID:22323519
- nikR (DNA-binding transcriptional repressor NikR): enables, IDA PMID:10595554
